Set: HP_CHRONIC_INFECTION
Species: Homo sapiens
Database: MSigDB 2026.2.Hs, Human Phenotype Ontology
Description: Chronic infection. Presence of a protracted or persistent infection by a pathogen potentially related to an underlying abnormality of the immune system that is not able to clear the infection. []
Exact source: HP:0031035

Members (28):
- PTCRA (pre T cell antigen receptor alpha)
- TET2 (tet methylcytosine dioxygenase 2)
- NUMA1 (nuclear mitotic apparatus protein 1)
- STAT5B (signal transducer and activator of transcription 5B)
- FIP1L1 (factor interacting with PAPOLA and CPSF1)
- RARA (retinoic acid receptor alpha)
- STAT3 (signal transducer and activator of transcription 3)
- TBL1XR1 (TBL1X/Y related 1)
- IRF2BP2 (interferon regulatory factor 2 binding protein 2)
- HBB (hemoglobin subunit beta)
- CARD9 (caspase recruitment domain family member 9)
- PML (PML nuclear body scaffold)
- ZBTB16 (zinc finger and BTB domain containing 16)
- IRF8 (interferon regulatory factor 8)
- MAGT1 (magnesium transporter 1)
- PRKAR1A (protein kinase cAMP-dependent type I regulatory subunit alpha)
- PIK3R1 (phosphoinositide-3-kinase regulatory subunit 1)
- NABP1 (nucleic acid binding protein 1)
- BCHE (butyrylcholinesterase)
- PIK3CD (phosphatidylinositol-4,5-bisphosphate 3-kinase catalytic subunit delta)
- CLCN7 (Cl-/H+ antiporter 7)
- SF3B1 (splicing factor 3b subunit 1)
- TCIRG1 (T cell immune regulator 1, ATPase H+ transporting V0 subunit a3)
- NPM1 (nucleophosmin 1)
- BCOR (BCL6 corepressor)
- PLEKHM1 (pleckstrin homology and RUN domain containing M1)
- AQP5 (aquaporin 5)
- RPS14 (ribosomal protein S14)
